Organism: Homo sapiens
Source: Enrichr library BioPlex 2017
Set type: proteins that physically interact with the named protein or belong to its complex
Resource: http://bioplex.hms.harvard.edu/

Genes (12):
- SNX1 (sorting nexin 1)
- RFPL4A (ret finger protein like 4A)
- LOC100287045
- FAM90A5 (family with sequence similarity 90 member A5)
- KDM5B (lysine demethylase 5B)
- SUFU (SUFU negative regulator of hedgehog signaling)
- BRD4 (bromodomain containing 4)
- BRD3 (bromodomain containing 3)
- BRD2 (bromodomain containing 2)
- MTMR14 (myotubularin related protein 14)
- RFPL4B (ret finger protein like 4B)
- FLNA (filamin A)

Gene set: FAM90A1
